Organism: Homo sapiens
Source: Enrichr library Rummagene signatures
Set type: gene sets mined from supplementary tables of open-access papers
Resource: https://rummagene.com/

Labelled up (561):
CDCA3, NDUFAF4, NNMT, SLFN11, INTS7, HHAT, ARFRP1, PARP9, RCCD1, DUS3L, VAPA, SLC18A1, PFDN5, MMP3, TXNRD3, GAL3ST1, DLC1, CRHR1, MSL2, PRDM1, MIGA2, TMEM167A, CEBPG, TAP2, RRP15,
AHR, ITSN1, PIP5K1B, SLC22A1, GALT, NUCLEOLIN, AP2B1, STAT2, CAPN6, GRIN3B, CCL2, DIMT1, LMO4, USP25, RPL30, JAK3, FGFBP1, CACNA1A, TMEM151B, SPTLC1, N4BP2L1, UBA7, ZEB2, GFRA2, PICK1,
TRMT10A, H3C13, HTATSF1, COL5A3, KCNJ6, FBN1, CHAC1, CD59, IRS1, JPH1, SLC35E4, SOCS1, VWA5A, UTP11, CD2, STAT1, COL3A1, RND3, ERLIN1, SURF4, RBBP9, DUSP6, TOR3A, CCL7, RNPC3,
EFNB1, HELZ2, ERMAP, HNRNPA1L2, NMD3, PATZ1, SLC14A2, TPBG, TBXA2R, OTOF, STEAP1, HSPB1, STAM2, FAM216A, SLFN13, GBP4, FNDC3A, DNMT1, ZNF672, PDGFRB, CFB, KLHL2, TIFA, IRF1, COL5A2,
EXOSC1, SLC9B1, NDUFB2, GCA, LRG1, BCL2L2, PDE1B, ACOT6, DAXX, FCGR3A, AATF, TSPAN33, OSGIN2, ADCY7, GADD45A, KCNA6, TRUB2, PHLDB2, CREM, DFFB, KNG1, DAPK2, LY75, DBH, PDHB,
TACR2, HMBS, HMGA2, ARMC7, MRPL57, RBMX, CHCHD5, LTBP2, RBM43, LIFR, APEX2, IFIT3, PRF1, UQCC4, MCCC2, C1R, CDK5R1, MESP1, ABI3BP, VDAC1, SFXN2, IRF9, LGALS3BP, TRAM2, MOCS1,
HEATR6, REST, TM4SF1, ALPL, RETREG3, LIG3, NMNAT1, NECAB2, YIPF4, HOXB5, TMEM158, IRF7, BCL9, MYOC, TAF1D, RNF20, MMD, UBE2I, TPRKB, CDK5, TP53, GADD45B, OGN, RNF32, RFXANK,
ACTB, APMAP, PPID, IFI44, KDF1, GSTM5, LY75-CD302, GTF3C6, SHMT1, TMEM258, VILL, SOX4, IGFBP7, NEDD9, LDHB, PI4K2A, COL14A1, RPE, CP, TRIM8, CLIP1, RPS18, SP100, NKX2-3, POMK,
CXCR5, PLK2, CCNH, RUNX1, TMED5, IFIT1, TXNDC16, PYHIN1, CCSER2, BOC, DDX60, ARAP2, SYCP3, TRIM34, ZNF746, SERF1B, RIN2, TCEAL1, POU3F4, FES, PSMB10, CCNC, SELENOP, UBXN2B, FCGR3B,
FSIP1, BPNT1, HNF4A, EGR1, RIMS2, IHH, RIOK2, HNRNPA1, CCN2, ASIP, ZNF503, TMEM168, SLFN12, TMEM268, IL1R1, KALRN, SNRNP48, ABCC5, UROC1, SLC23A1, BGN, BCAN, MX1, IAPP, CIP2A,
PLPP3, PTH2, SIRAL1, CLDN3, IFIH1, FSTL1, YIPF5, INTS8, TRIP4, SLC2A3, GHR, GALC, ELN, ARHGAP39, PNP, CXCL3, WDR12, NEUROG3, CDON, SAA1, PPIF, POLR3D, ERN1, ZNF600, PIAS1,
ELOVL4, WASHC2C, GSTM1, SKIC8, SIRT4, ETF1, LAMP3, PLEKHF2, SMG6, MYD88, PLA2G2E, WDR4, PARP3, ZBTB32, DST, TBCA, CCL5, DCAF1, IGFBP4, IKBKB, CEBPD, USP41P, IFI35, HADH, COL9A1,
NPVF, CEP112, PCDHB15, TRIM21, SAA2, SOD2, INHBB, GPAA1, DCC, RTP4, CEBPB, DNAJC27, NCK1, SGK1, DDX25, FHIP1B, HOXB9, PCDHGB1, STEAP1B, ZFP36L1, EFNB3, GDF3, ALAS1, SLC29A2, CCT4,
STK11IP, PRSS23, EFNB2, ADI1, CXCL10, IFIT2, HOXB7, SENP1, PDK4, XPR1, FJX1, RAD1, IRGM, UBE2V2, TRAFD1, CASP7, PIK3C3, URI1, REV1, OASL, ING3, BST2, PRRX1, RNF144B, FBXW2,
PCGF2, GBP7, ZNF493, OAS2, PDE7A, MTFP1, NIFK, DMP1, PMEPA1, HOXB8, SURF6, ADAR, LRRC3B, CNTFR, SLC6A9, CXCL16, TXNIP, SHROOM3, IFNAR2, ETFRF1, MAX, CASQ2, HNRNPAB, CDHR4, PPP1R10,
ZNF207, OSR1, SLC24A3, ABCC8, RSAD2, H3C14, PTHLH, USP13, LZTFL1, CCAR2, ADAMTS10, RESF1, WASHC2A, TOR1AIP2, LRIG1, TASOR2, HIPK2, EHD2, EBNA1BP2, AQP1, SPRR1A, ISG15, HSPA14, PES1, SLC10A6,
ASZ1, SYNJ2BP, TCIM, CTPS1, CLCF1, ALG13, RAD52, MEST, REV3L, LMNB1, CLPS, ACTL7B, PTPN21, SERF1A, SAMHD1, DNM3, MX2, TOR1AIP1, IL18BP, DPF3, SLC2A14, MED28, BCL6, RPEL1, TYW1B,
KIFC2, KCTD12, SPHK2, HSD11B2, PLAGL1, DNAJC3, BEAN1, PLSCR1, SLC39A4, UBA52, SLFN12L, MFSD1, WNT7B, THEMIS2, H3C15, FAS, TLR3, USP18, TEAD4, OAS3, RRP12, ETNK1, RHBG, SEMA3B, PARP12,
HEATR1, CXCL1, TAC4, EIF2AK2, C3, SLC25A44, OXA1L, PLP2, DKK3, NACC2, RTL6, NOP58, PNPT1, RECK, DYNC1LI1, ZBP1, CMTM6, PISD, HMGCR, SLC9A8, CSF1, ELK1, RCL1, TIRAP, LOX,
IRF2, IFNGR2, NXNL2, SP110, EGF, ATG10, PRDX4, CASD1, WDR77, HSD11B1, KRT5, TRIM25, TUBB4B, IFIT1B, BECN1, AVPR1A, ERAP1, TBC1D1, HSPA8, CRB3, LINC02210-CRHR1, ANGPT1, ATL3, DTWD1, PIPOX,
BCR, YPEL1, QTRT2, TLR2, CORO1C, ARL14EP, LGALS12, INO80E, TAF1A, FLCN, OSMR, TRIB2, HNRNPA1L3, PLEC, CCN5, PCDHB16, MIMS2, TYW1, CUL4A, MEPCE, ST3GAL4, CNIH2, GRHL2, TP53INP1, FOLR1,
SPRY1, DONSON, PHIP, ELP4, AEN, ENC1, CMPK2, COL4A3, PRELP, ADCY3, PTPRT, ATF4, KCNMB2, PHLDA2, TMPO, STEAP4, GGTA1, IVNS1ABP, CNTNAP4, WDR75, TMEM140, MNDA, RCAN3, RABL3, DBT,
LIPA, CXCL2, APOBEC1, CYP1A1, XDH, PCDHB11, PCDHB12, AICDA, PPFIBP2, PTPN14, KPNB1

Gene list: PMC7672319-mmc4.xlsx-ApoptosisMSigDB62 ORdeath-GRAESSMANN APOPTOSIS BY SERUM DEPRIVATION UP
Study: PMC7672319
